Phenotype: increased size of the dorsal pancreatic bud
Species: Xenopus laevis
Database: Xenbase phenotype annotations
Description: An increase in the size of the dorsal pancreatic bud.
Identifier: XPO:0129558
Synonyms: enlarged dorsal pancreatic bud

Genes whose perturbation gives this phenotype (2):
- dkk1.L (dickkopf WNT signaling pathway inhibitor 1 L homeolog): mRNA injection PMID:17507400
- dkk1.S (dickkopf WNT signaling pathway inhibitor 1 S homeolog): mRNA injection PMID:17507400
